Organism: Homo sapiens
Source: MSigDB 2026.2.Hs, GO molecular function

Members (43):
STX16, SNAP29, STX12, BNIP1, VAMP2, ATL2, STX4, SNAP25, SEC22B, VAMP7, STX18, YKT6, TSNARE1, SNAP47, GOSR2, SEC22A, STX19, STX3, STX10, STX8, ATL1, STX2, VTI1A, STX1B, STX11,
SNAP23, STX1A, GOSR1, ANXA7, STX5, BET1, STX6, VTI1B, VAMP8, USE1, OPA1, VAMP3, VAMP1, VAMP4, BET1L, ATL3, STX7, STX17

Set: GOMF_FUSOGENIC_ACTIVITY
fusogenic activity
Exact source: GO:0140522
